Organism: Bos taurus
Source: Gene Ontology annotations
Aspect: molecular function
Evidence codes: IBA biological aspect of ancestor; IEA electronic annotation; ISS sequence or structural similarity

Genes annotated directly (6):
- JUP (junction plakoglobin): enables, IBA; IEA
- PDLIM4 (PDZ and LIM domain 4): enables, ISS; IEA
- CLEC12B (C-type lectin domain family 12 member B): enables, IBA; ISS
- PPP1R3C: enables, ISS; IEA
- CDH5 (cadherin 5): enables, IBA; IEA
- SHOC2 (SHOC2 leucine rich repeat scaffold protein): enables, ISS; IEA

Genes annotated directly: enables, IEA (44):
ANK1, STAT6, HSP90B1, TBK1, GRB2, ANAPC4, MARK3, STAT3, LCK, PPP6R2, GTF2F1, EGFR, MVP, ROS1, YWHAZ, VCP, FBXL2, STX17, MTMR3, SKAP1, KIFAP3, NEK2, MTMR4, STYXL1, PIK3R2,
PPP1R3G, TRAF2, MET, CADM4, ITGA1, TPRN, PPP6R3, KCNN4, JAK3, PTPRT, IQGAP1, VRK3, CSF1R, AMBRA1, PPP1R3F, ANAPC5, FCRL6, EIF2AK3, ANAPC7

Genes annotated directly: enables, IBA (4):
CTNNB1, HMCN2, LOC521746, MTMR9

Further genes annotated to more specific terms (28):
PHACTR4 CTTNBP2NL SMG5 KCNQ1 FER PPP1R15B MASTL PPP1R15A PPP3CB PPP1R3A ARPP19 ATP2B4 ADISSP SOD1 DYNLT4 ANKLE2 PPME1 PPP1R3B GNA12 STRN ENSA PPP1R10 AKAP5 NFATC1 STRN4
SLC9A1 FOXO1 STRN3

GO term: protein phosphatase binding
Binding to a protein phosphatase.
Identifier: GO:0019903
Parent terms: is a phosphatase binding
Child terms with annotated genes: protein phosphatase 1 binding (14); protein phosphatase 2B binding (6); protein phosphatase 2A binding (12)
